Charcot-Marie-Tooth disease type 4B2
Rattus norvegicus, Alliance of Genome Resources disease annotations

A Charcot-Marie-Tooth disease type 4 that has material basis in mutation in the SBF2 gene.

Identifier: DOID:0110190
Synonyms: Charcot-Marie-Tooth disease, demyelinating, type 4B2; Charcot-Marie-Tooth Disease Type 4B2, with Early-Onset Glaucoma; Charcot-Marie-Tooth Disease, With Focally Folded Myelin Sheaths, Autosomal Recessive, Type 4B2; Charcot-Marie-Tooth neuropathy type 4B2; Charcot-Marie-Tooth neuropathy type 4B2, with early-onset glaucoma; CMT4B2
Parent terms: is a Charcot-Marie-Tooth disease type 4; is a autosomal recessive disease; is a Early-Onset Glaucoma
Evidence codes: IEA electronic annotation

Associated genes (1):
- Sbf2 (SET binding factor 2): implicated via orthology, IEA based on SBF2 (Hsa), Sbf2 (Mmu)
